1-acylglycerol-3-phosphate O-acyltransferase activity
Danio rerio, Gene Ontology annotations

Catalysis of the reaction: acyl-CoA + 1-acyl-sn-glycerol-3-phosphate = CoA + 1,2-diacyl-sn-glycerol-3-phosphate.

Identifier: GO:0003841
Synonyms: 1-acyl-sn-glycerol-3-phosphate acyltransferase activity; lysophosphatidate acyltransferase activity
Parent terms: is a acylglycerol O-acyltransferase activity; is a lysophosphatidic acid acyltransferase activity
Aspect: molecular function
Evidence codes: IEA electronic annotation; ISS sequence or structural similarity

Genes annotated directly: enables, IEA (7):
- abhd5a (abhydrolase domain containing 5, lysophosphatidic acid acyltransferase a)
- abhd5b (abhydrolase domain containing 5, lysophosphatidic acid acyltransferase b)
- agpat3 (1-acylglycerol-3-phosphate O-acyltransferase 3)
- agpat4 (1-acylglycerol-3-phosphate O-acyltransferase 4 (lysophosphatidic acid acyltransferase, delta))
- agpat5 (1-acylglycerol-3-phosphate O-acyltransferase 5 (lysophosphatidic acid acyltransferase, epsilon))
- agpat9l (1-acylglycerol-3-phosphate O-acyltransferase 9, like)
- lpcat4 (lysophosphatidylcholine acyltransferase 4)

Genes annotated directly: enables, IEA; ISS (4):
gpat3, lclat1, lpcat1, lpcat2
